cellular response to dexamethasone stimulus (GO:0071549)
Rattus norvegicus, miEAA, GO Annotations indirect mature

microRNAs (23):
rno-miR-27b-3p, rno-miR-29a-3p, rno-miR-320-3p, rno-miR-98-5p, rno-miR-133a-3p, rno-miR-155-5p, rno-miR-200a-5p, rno-miR-206-3p, rno-miR-1-3p, rno-miR-200b-5p, rno-miR-16-5p, rno-miR-190a-5p, rno-miR-27a-3p, rno-miR-128-3p, rno-miR-221-5p, rno-miR-23a-3p, rno-miR-200c-5p, rno-miR-150-5p, rno-miR-203a-3p, rno-miR-210-3p, rno-miR-29b-3p, rno-miR-19b-3p, rno-miR-378a-3p
